GARNL3 (Homo sapiens): relations recorded in MSigDB transcription factor motif sets

GARNL3 has its expression controlled by FOXO4; SMAD1.